Organism: Saccharomyces cerevisiae S288C
Source: Saccharomyces Genome Database phenotype annotations (part 2 of 2)

Genes whose perturbation gives this phenotype, continued:
- RAD27: null, homozygous diploid, systematic mutation set, strong growth defect PMID:16729036
- RAP1: overexpression, systematic mutation set, exacerbates toxicity PMID:27693355
- RBS1: overexpression, systematic mutation set, exacerbates toxicity PMID:27693355
- REF2: null, homozygous diploid, systematic mutation set, strong growth defect PMID:16729036
- REG1: overexpression, systematic mutation set, exacerbates toxicity PMID:27693355
- RGA1: overexpression, systematic mutation set, exacerbates toxicity PMID:27693355
- RHO2 (Rho family GTPase RHO2): overexpression, systematic mutation set, exacerbates toxicity PMID:27693355
- RHO5: overexpression, systematic mutation set, exacerbates toxicity PMID:27693355
- RIM15: overexpression, classical genetics PMID:32248397
- RLF2 (Rlf2p): null, homozygous diploid, systematic mutation set PMID:25331360
- RLM1: null, homozygous diploid, systematic mutation set PMID:25331360; overexpression, systematic mutation set, exacerbates toxicity PMID:27693355
- ROX1: null, homozygous diploid, systematic mutation set, moderate growth defect PMID:16729036; null, homozygous diploid, systematic mutation set PMID:25331360; overexpression, systematic mutation set, exacerbates toxicity PMID:27693355
- ROY1: overexpression, systematic mutation set, exacerbates toxicity PMID:27693355
- RPH1: overexpression, systematic mutation set, exacerbates toxicity PMID:27693355
- RPL22A: null, homozygous diploid, systematic mutation set, moderate growth defect PMID:16729036
- RPL37B: null, homozygous diploid, systematic mutation set PMID:25331360
- RPL6A: null, homozygous diploid, systematic mutation set PMID:25331360
- RPN4: null, homozygous diploid, systematic mutation set, strong growth defect PMID:16729036
- RPS6A: null, homozygous diploid, systematic mutation set, moderate growth defect PMID:16729036
- RSC3: overexpression, systematic mutation set, exacerbates toxicity PMID:27693355
- RSP5: overexpression, systematic mutation set, exacerbates toxicity PMID:27693355
- RTF1: null, homozygous diploid, systematic mutation set PMID:25331360
- RTT101: overexpression, systematic mutation set, exacerbates toxicity PMID:27693355
- RVS161 (amphiphysin-like protein RVS161): null, homozygous diploid, systematic mutation set, strong growth defect PMID:16729036
- RVS167: null, homozygous diploid, systematic mutation set, strong growth defect PMID:16729036
- SAP1 (putative AAA family ATPase SAP1): overexpression, systematic mutation set, exacerbates toxicity PMID:27693355
- SAP185: overexpression, systematic mutation set, exacerbates toxicity PMID:27693355
- SBE2: overexpression, systematic mutation set, exacerbates toxicity PMID:27693355
- SCD5: overexpression, systematic mutation set, exacerbates toxicity PMID:27693355
- SDH7: overexpression, systematic mutation set, exacerbates toxicity PMID:27693355
- SDS22 (type 1 protein phosphatase-activating protein SDS22): overexpression, systematic mutation set, exacerbates toxicity PMID:27693355
- SDT1: overexpression, systematic mutation set, exacerbates toxicity PMID:27693355
- SEC22: null, homozygous diploid, systematic mutation set, moderate growth defect PMID:16729036
- SEC28: overexpression, systematic mutation set, exacerbates toxicity PMID:27693355
- SEC61: overexpression, systematic mutation set, exacerbates toxicity PMID:27693355
- SED5: overexpression, systematic mutation set, exacerbates toxicity PMID:27693355
- SEO1: overexpression, systematic mutation set, exacerbates toxicity PMID:27693355
- SET4: overexpression, systematic mutation set, exacerbates toxicity PMID:27693355
- SFB3: overexpression, systematic mutation set, exacerbates toxicity PMID:27693355
- SFI1: overexpression, systematic mutation set, exacerbates toxicity PMID:27693355
- SHO1: null, homozygous diploid, systematic mutation set PMID:25331360
- SIC1: reduction of function, systematic mutation set PMID:34663920
- SIT4: null, homozygous diploid, systematic mutation set, moderate growth defect PMID:16729036; null, homozygous diploid, systematic mutation set PMID:25331360
- SKG3: overexpression, systematic mutation set, exacerbates toxicity PMID:27693355
- SKG6 (Skg6p): overexpression, systematic mutation set, exacerbates toxicity PMID:27693355
- SKN7: overexpression, systematic mutation set, exacerbates toxicity PMID:27693355
- SKP2: overexpression, systematic mutation set, exacerbates toxicity PMID:27693355
- SKS1: overexpression, systematic mutation set, exacerbates toxicity PMID:27693355
- SLG1: overexpression, systematic mutation set, exacerbates toxicity PMID:27693355
- SLI15: overexpression, systematic mutation set, exacerbates toxicity PMID:27693355
- SLM1 (phosphatidylinositol 4,5-bisphosphate-binding protein): overexpression, systematic mutation set, exacerbates toxicity PMID:27693355
- SLM2 (phosphatidylinositol 4,5-bisphosphate-binding protein): overexpression, systematic mutation set, exacerbates toxicity PMID:27693355
- SLT2: null, homozygous diploid, systematic mutation set, effective concentration (EC) 10 with growth inhibition greater than or equal to 80% PMID:18437200; null, homozygous diploid, systematic mutation set PMID:25331360
- SMP1: null, homozygous diploid, systematic mutation set PMID:25331360; overexpression, systematic mutation set, exacerbates toxicity PMID:27693355
- SNA4: overexpression, systematic mutation set, exacerbates toxicity PMID:27693355
- SNF1: null, homozygous diploid, systematic mutation set, strong growth defect PMID:16729036
- SNF2: null, homozygous diploid, systematic mutation set, strong growth defect PMID:16729036
- SNF7: null, homozygous diploid, systematic mutation set, moderate growth defect PMID:16729036; null, homozygous diploid, systematic mutation set PMID:25331360
- SNF8: null, homozygous diploid, systematic mutation set PMID:25331360
- SNT1 (Snt1p): overexpression, systematic mutation set, exacerbates toxicity PMID:27693355
- SNT309: null, homozygous diploid, systematic mutation set PMID:25331360
- SPC110: overexpression, systematic mutation set, exacerbates toxicity PMID:27693355
- SPO23: overexpression, systematic mutation set, exacerbates toxicity PMID:27693355
- SPO77: overexpression, systematic mutation set, exacerbates toxicity PMID:27693355
- SPT20: null, homozygous diploid, systematic mutation set, moderate growth defect PMID:16729036
- SQS1 (Sqs1p): overexpression, systematic mutation set, exacerbates toxicity PMID:27693355
- SRB8: null, homozygous diploid, systematic mutation set PMID:25331360
- SRN2: null, homozygous diploid, systematic mutation set PMID:25331360
- SRS2: overexpression, systematic mutation set, exacerbates toxicity PMID:27693355
- SSE1: null, homozygous diploid, systematic mutation set PMID:25331360
- SSK1: null, homozygous diploid, systematic mutation set PMID:25331360; overexpression, systematic mutation set, exacerbates toxicity PMID:27693355
- SSK22: overexpression, systematic mutation set, exacerbates toxicity PMID:27693355
- SSN3: null, homozygous diploid, systematic mutation set PMID:25331360
- SSY1: overexpression, systematic mutation set, exacerbates toxicity PMID:27693355
- STE20: null, homozygous diploid, systematic mutation set PMID:25331360; overexpression, systematic mutation set, exacerbates toxicity PMID:27693355
- STE4: overexpression, systematic mutation set, exacerbates toxicity PMID:27693355
- STE5: overexpression, systematic mutation set, exacerbates toxicity PMID:27693355
- STE50 (Ste50p): null, homozygous diploid, systematic mutation set PMID:25331360
- STP22: null, homozygous diploid, systematic mutation set PMID:25331360
- STP3: overexpression, systematic mutation set, exacerbates toxicity PMID:27693355
- SUM1: overexpression, systematic mutation set, exacerbates toxicity PMID:27693355
- SUT1: overexpression, systematic mutation set, exacerbates toxicity PMID:27693355
- SWA2: null, homozygous diploid, systematic mutation set, moderate growth defect PMID:16729036
- SWH1: overexpression, systematic mutation set, exacerbates toxicity PMID:27693355
- SWI3: null, homozygous diploid, systematic mutation set, moderate growth defect PMID:16729036; null, homozygous diploid, systematic mutation set PMID:25331360
- SWI4: null, homozygous diploid, systematic mutation set, moderate growth defect PMID:16729036; null, homozygous diploid, systematic mutation set PMID:25331360
- SWI5: overexpression, systematic mutation set, exacerbates toxicity PMID:27693355
- SWI6: null, homozygous diploid, systematic mutation set PMID:25331360
- SYP1: overexpression, systematic mutation set, exacerbates toxicity PMID:27693355
- TBF1: overexpression, systematic mutation set, exacerbates toxicity PMID:27693355
- TDA9 (Tda9p): overexpression, systematic mutation set, exacerbates toxicity PMID:27693355
- TEA1: overexpression, systematic mutation set, exacerbates toxicity PMID:27693355
- TIF4631: overexpression, systematic mutation set, exacerbates toxicity PMID:27693355
- TIF4632: overexpression, systematic mutation set, exacerbates toxicity PMID:27693355
- TOD6: overexpression, systematic mutation set, exacerbates toxicity PMID:27693355
- TOR1: null, homozygous diploid, systematic mutation set PMID:25331360
- TPK2: overexpression, systematic mutation set, exacerbates toxicity PMID:27693355
- TPK3: overexpression, systematic mutation set, exacerbates toxicity PMID:27693355
- TPS1: null, homozygous diploid, systematic mutation set PMID:25331360
- TRE1: null, homozygous diploid, systematic mutation set, moderate growth defect PMID:16729036
- TUB2: overexpression, systematic mutation set, exacerbates toxicity PMID:27693355
- TUL1 (ubiquitin-protein ligase TUL1): overexpression, systematic mutation set, exacerbates toxicity PMID:27693355
- TUP1: null, classical genetics PMID:35123133
- UBP11: overexpression, systematic mutation set, exacerbates toxicity PMID:27693355
- UBP6: null, homozygous diploid, systematic mutation set, moderate growth defect PMID:16729036
- UBP7: overexpression, systematic mutation set, exacerbates toxicity PMID:27693355
- UCC1: overexpression, systematic mutation set, exacerbates toxicity PMID:27693355
- ULP1 (SUMO protease ULP1): overexpression, systematic mutation set, exacerbates toxicity PMID:27693355
- UPC2: overexpression, systematic mutation set, exacerbates toxicity PMID:27693355
- URE2: null, homozygous diploid, systematic mutation set, strong growth defect PMID:16729036; overexpression, systematic mutation set, exacerbates toxicity PMID:27693355
- VAC14: null, homozygous diploid, systematic mutation set PMID:25331360
- VAM3: null, homozygous diploid, systematic mutation set PMID:25331360
- VAM6: null, homozygous diploid, systematic mutation set, moderate growth defect PMID:16729036; null, homozygous diploid, systematic mutation set PMID:25331360
- VAM7: null, homozygous diploid, systematic mutation set, strong growth defect PMID:16729036
- VHS2: overexpression, systematic mutation set, exacerbates toxicity PMID:27693355
- VIK1: overexpression, systematic mutation set, exacerbates toxicity PMID:27693355
- VMA13: null, classical genetics PMID:32291875
- VMA2: null, classical genetics, cadmium sensitivity is suppressed under anaerobic conditions; sensitivity further enhanced by 30 mM  PMID:32291875
- VMA3 (H(+)-transporting V0 sector ATPase subunit c): null, classical genetics, cadmium sensitivity is suppressed under anaerobic conditions; sensitivity further enhanced by 30 mM  PMID:32291875
- VMA4: null, classical genetics PMID:32291875
- VMA6: null, homozygous diploid, systematic mutation set, moderate growth defect PMID:16729036; null, classical genetics PMID:32291875
- VMA8: null, classical genetics PMID:32291875
- VMR1: null, classical genetics, nonfermentable carbon source, sensitivity is specific to glycerol/ethanol, while no difference is apparent on glucose PMID:20846144
- VPS1: null, homozygous diploid, systematic mutation set PMID:25331360
- VPS13: null, homozygous diploid, systematic mutation set PMID:25331360; null, classical genetics, increased toxicity is suppressed by addition of copper ionophores or overexpression of CTR1 PMID:33668157
- VPS16: null, homozygous diploid, systematic mutation set, strong growth defect PMID:16729036; null, homozygous diploid, systematic mutation set PMID:25331360
- VPS20 (ESCRT-III subunit protein VPS20): null, homozygous diploid, systematic mutation set, strong growth defect PMID:16729036; null, homozygous diploid, systematic mutation set PMID:25331360
- VPS21: null, homozygous diploid, systematic mutation set, moderate growth defect PMID:16729036; null, homozygous diploid, systematic mutation set PMID:25331360
- VPS24: null, homozygous diploid, systematic mutation set, strong growth defect PMID:16729036
- VPS25: null, homozygous diploid, systematic mutation set PMID:25331360
- VPS27: null, homozygous diploid, systematic mutation set, strong growth defect PMID:16729036; null, homozygous diploid, systematic mutation set PMID:25331360; overexpression, systematic mutation set, exacerbates toxicity PMID:27693355
- VPS28 (ESCRT-I subunit protein VPS28): null, homozygous diploid, systematic mutation set PMID:25331360
- VPS3: null, homozygous diploid, systematic mutation set PMID:25331360
- VPS33: null, homozygous diploid, systematic mutation set PMID:25331360
- VPS35: null, homozygous diploid, systematic mutation set, moderate growth defect PMID:16729036
- VPS36: null, homozygous diploid, systematic mutation set PMID:25331360
- VPS38: null, homozygous diploid, systematic mutation set, moderate growth defect PMID:16729036; null, homozygous diploid, systematic mutation set PMID:25331360
- VPS4: null, homozygous diploid, systematic mutation set, moderate growth defect PMID:16729036; null, homozygous diploid, systematic mutation set PMID:25331360
- VPS41: null, homozygous diploid, systematic mutation set, strong growth defect PMID:16729036
- VPS5 (sorting nexin 1): null, homozygous diploid, systematic mutation set, moderate growth defect PMID:16729036
- VPS51: null, homozygous diploid, systematic mutation set, moderate growth defect PMID:16729036
- VPS52: null, homozygous diploid, systematic mutation set, strong growth defect PMID:16729036; null, homozygous diploid, systematic mutation set PMID:25331360
- VPS53 (Vps53p): null, homozygous diploid, systematic mutation set PMID:25331360
- VPS54: null, homozygous diploid, systematic mutation set, moderate growth defect PMID:16729036
- VPS60: null, homozygous diploid, systematic mutation set, moderate growth defect PMID:16729036; null, homozygous diploid, systematic mutation set PMID:25331360
- VPS61: null, homozygous diploid, systematic mutation set PMID:25331360
- VPS63: null, homozygous diploid, systematic mutation set, moderate growth defect PMID:16729036
- VPS69: null, homozygous diploid, systematic mutation set PMID:25331360
- VPS71: null, homozygous diploid, systematic mutation set PMID:25331360
- VPS72: null, homozygous diploid, systematic mutation set PMID:25331360
- VPS75: null, homozygous diploid, systematic mutation set PMID:25331360
- VPS8: null, homozygous diploid, systematic mutation set, moderate growth defect PMID:16729036; null, homozygous diploid, systematic mutation set PMID:25331360
- VPS9: null, homozygous diploid, systematic mutation set, moderate growth defect PMID:16729036; null, homozygous diploid, systematic mutation set PMID:25331360
- VRP1: null, homozygous diploid, systematic mutation set PMID:25331360
- WHI4 (Whi4p): overexpression, systematic mutation set, exacerbates toxicity PMID:27693355
- WWM1: overexpression, systematic mutation set, exacerbates toxicity PMID:27693355
- YAP1: null, homozygous diploid, systematic mutation set, moderate growth defect PMID:16729036
- YBL029W: overexpression, systematic mutation set, exacerbates toxicity PMID:27693355
- YCF1: null, classical genetics PMID:18667437; reduction of function, classical genetics PMID:18667437; null, homozygous diploid, systematic mutation set PMID:25331360
- YCK1: overexpression, systematic mutation set, exacerbates toxicity PMID:27693355
- YCK3: overexpression, systematic mutation set, exacerbates toxicity PMID:27693355
- YCL007C: null, homozygous diploid, systematic mutation set, moderate growth defect PMID:16729036
- YDL023C: null, homozygous diploid, systematic mutation set PMID:25331360
- YDL041W: null, homozygous diploid, systematic mutation set, strong growth defect PMID:16729036; null, homozygous diploid, systematic mutation set PMID:25331360
- YDR442W: null, homozygous diploid, systematic mutation set PMID:25331360
- YEL045C: null, homozygous diploid, systematic mutation set, moderate growth defect PMID:16729036
- YHR131C: overexpression, systematic mutation set, exacerbates toxicity PMID:27693355
- YIL055C: overexpression, systematic mutation set, exacerbates toxicity PMID:27693355
- YME1: null, homozygous diploid, systematic mutation set, moderate growth defect PMID:16729036
- YML082W (putative cystathionine gamma-synthase): overexpression, systematic mutation set, exacerbates toxicity PMID:27693355
- YND1: overexpression, systematic mutation set, exacerbates toxicity PMID:27693355
- YNL296W: null, homozygous diploid, systematic mutation set PMID:25331360
- YNR005C: null, homozygous diploid, systematic mutation set PMID:25331360
- YOX1: overexpression, systematic mutation set, exacerbates toxicity PMID:27693355
- YPC1: overexpression, systematic mutation set, exacerbates toxicity PMID:27693355
- YPR064W: null, homozygous diploid, systematic mutation set, moderate growth defect PMID:16729036; null, homozygous diploid, systematic mutation set PMID:25331360

Phenotype: metal resistance: decreased (cadmium dichloride)
Parent terms: is a metal resistance: decreased
